Disease: retinitis pigmentosa 96
Species: Homo sapiens
Database: Rat Genome Database disease ontology annotations
Description: A retinitis pigmentosa characterized by difficulty with night vision and progressive visual field constriction beginning as early as the third decade of life, but most patients retain good visual acuity into the seventh decade that has material basis in heterozygous mutation in the SAG gene on chromosome 2q37.
Identifier: DOID:0061104
Synonyms: autosomal dominant retinitis pigmentosa 96; RP96
Parent terms: is a autosomal dominant disease; is a retinitis pigmentosa
Evidence codes: IAGP association of genotype and phenotype

Genes annotated directly (1):
- SAG (S-antigen visual arrestin): IAGP from OMIM; IAGP from ClinVar PMID:28492532
